GO term: aromatic-amino-acid:2-oxoglutarate transaminase activity
Species: Escherichia coli K-12
Database: Gene Ontology annotations
Description: Catalysis of the reaction: an L-alpha aromatic amino acid + 2-oxoglutarate = an aromatic oxo acid + L-glutamate.
Identifier: GO:0008793
Synonyms: aromatic amino acid aminotransferase activity; aromatic amino acid transferase activity; aromatic aminotransferase activity; aromatic-amino-acid:2-oxoglutarate aminotransferase activity
Parent terms: is a amino acid transaminase activity
Child terms with annotated genes: L-tyrosine:2-oxoglutarate transaminase activity (2)
Aspect: molecular function
Evidence codes: IDA direct assay; IEA electronic annotation

Genes annotated directly (1):
- tyrB (tyrosine aminotransferase): enables, IDA PMID:236311; IEA

Further genes annotated to more specific terms (1):
aspC
